# SMAD9 (SMAD family member 9)

Organism: Homo sapiens
Source: ChEA3 tissue library, ovary
Content: genes co-expressed with the factor in samples of this tissue

Co-expressed genes (300):
CYP4F35P, VDAC1P12, DCAF8, TRGV9, RP11-462H3.2, RP11-597A11.3, RP11-822E23.4, RP1-48J14.1, RP3-389A20.2, TPRX1P1, OR4Q2, RPL12P5, RP11-359I18.1, HOXC12, RP11-96J15.1, AC092646.1, RP1-34L19.1, HMGB1P35, ACTN4P2, VN1R20P, USP17L17, RBMS1P1, KRT18P67, COX6A2, TSEN2P1,
PROP1, CH507-210P18.3, TAS2R60, EXOSC3P2, RP4-604A21.1, PPP1R11P2, CTD-2132N18.3, CCNB3P1, LEUTX, MTCYBP5, FYRD1, TRAV21, SGCG, RP5-892F13.2, AC026248.1, TP53TG3E, RGS8, BRD7P1, NDUFA9P1, RP11-157G21.2, SIRT4, RP11-101E5.7, CRIPTOP7, SOX5P1, TP53TG3C,
RP11-566K11.2, GHSR, RP11-144O23.22, RP11-613E4.5, ENTPD4, SIGLEC22P, AC103564.6, RP11-534L6.3, TAS2R4, PNMA5, RPL13AP6, CLNK, CCDC187, GS1-115G20.2, OR5A2, AC069513.1, OSTF1P1, MTND5P16, DBN1, TSNAX, RPS4XP17, EIF4EP5, RP11-75L1.2, BCL2L2, EEF1A1P32,
PIGV, HS1BP3, RP11-33I11.3, CDK15, LPAR6, AC073850.6, DYNLL1P3, FGL2, OR51B4, RP11-568J23.1, GLRX3P2, NLK, GU182352.1, RP11-120K18.3, ZNF354A, FFAR4, OR8B7P, ZFP14, WDR82P1, RP11-1166P10.1, ATP5MC1P7, SMARCE1P5, PROSER3, RP11-807E13.3, PLEKHG3,
BNIP5, RP11-312J18.3, NMT2, OR1H1P, SAMD3, GAB1, AC087499.7, MTRF1LP2, GINS4, RP11-488L18.3, OR4F13P, RP11-586D19.1, RP11-529H20.3, SPEM1, FAM81A, REL, CALML5, SNX31, ZKSCAN7, L34079.2, WDR31, NXPH3, IL17RA, YTHDC1, ZNF614,
RP1-228P16.7, SUMO1P4, AC008850.3, AP000687.1, TPRXL, TPM3P8, LLNLF-176F2.1, UBE2V1P2, RPL19P20, NLRP5, VGLL3, RP11-86K22.1, DECR2, MTM1, ARID5A, CLEC3B, SCAND2P, GBGT1, KRT8P37, CACNG2, ANKRD54P1, DNAH17, AC002985.3, RABEPK, RP11-531F16.3,
TMBIM7P, SLFNL1, EXOC6, IGLV4-60, GJA4, PSMG4, KRT19P3, RP11-12M9.3, RP11-613M10.9, CTD-2027I19.2, MRPL9P1, LRIT2, OR5L1, MED6, CCNJL, PES1P1, TNRC18P1, DNAH2, LYVE1, GDI2P2, NOL3, FAM186B, SLC9A4, RP11-298C3.2, SPMIP9,
RP11-292B8.2, TNPO1, RP11-545A16.3, ARL2BPP3, BRINP1, RP11-552J9.14, TAF9BP1, PCGF6, HRH2, RP11-493E3.1, HMGB3P15, MARCHF1, CABP1, FATE1, OR11Q1P, RP11-349A22.2, RBPMS2P1, ABCD1P4, BNIP3P20, PLN, CHRNA3, COL27A1, DNM1P30, RP11-640N20.6, IPPKP1,
DNAAF6, RP1-20N18.4, ERICH4, RP11-96L14.8, RP11-497J7.2, LMAN1L, MTCYBP11, RP11-475I24.7, KCNK16, GS1-388B5.4, RABEPKP1, OR4K3, OPN1MW, AC079781.8, ZNF615, AMZ2P1, ABC7-481722F1.1, NEU2, PKD2, RP11-440I14.4, RP11-528A10.1, CEACAMP11, OR8A2P, PSMC1P6, RPS4XP4,
RP11-56P9.8, AC125238.3, RP4-614C10.5, OR6N1, MTCO1P54, RP11-1166P10.6, AC017104.4, IZUMO2, ZNF764, RP11-74E24.2, RPL26P19, RP11-434I12.5, RP11-820K3.2, FCER2, IGSF21, KLK2, ATG4C, TSGA10IP, HNRNPA1P12, SLC25A1P3, RCC2P5, IL3RA, RP11-30M20.1, CCDC142, HSD3B7,
DUX4L34, KRT8P48, H2BC16P, ASS1P4, IGKV1D-12, PPP1R26P4, ANKRD17, TPT1P12, FTLP10, FKBP4P7, HSDL1, GRIN1, EIF4BP8, PSAT1P4, MAPK14, RNF215, ACP7, UBE2QL1, PABPC1P13, CD300LG, RP11-261C10.7, POLR2J4, USP17L13, C5AR2, USP17L21,
LARP1BP2, RP11-167N4.5, AC004899.3, ZNF677, RP11-356O24.1, RP11-109P14.2, IL40, EIF4A2P5, AC068491.3, ANGPT2, MICOS10-NBL1, CCDC140, SHH, FMN1, HSFX2, CLEC10A, ADH5P3, LYPLA2P1, IGHV3-19, RP11-638L3.4, ZBTB4, RP11-345J4.3, WFDC8, CTD-2550O8.7, TUBBP6
